Organism: Gallus gallus
Source: miEAA, miRTarBase mature

microRNAs (1):
- gga-miR-1690-5p

microRNA set: TAT
